Organism: Mus musculus
Source: Gene Ontology annotations
Aspect: molecular function
Evidence codes: IDA direct assay; IEA electronic annotation; ISO sequence orthology; ISS sequence or structural similarity

Genes annotated directly (2):
- Slc35a5 (solute carrier family 35, member A5): enables, IEA; ISS; ISO
- Slc35d1 (solute carrier family 35 (UDP-glucuronic acid/UDP-N-acetylgalactosamine dual transporter), member D1): enables, IDA PMID:17952091

Genes annotated directly: enables, IEA (4):
Slc35a1, Slc35a2, Slc35a3, Slc35a4

Further genes annotated to more specific terms (6):
- Slc35b4 (solute carrier family 35, member B4)
- Slc35d2 (solute carrier family 35, member D2)
- Gprasp3 (G protein-coupled receptor associated sorting protein family member 3)
- Slc35d3 (solute carrier family 35, member D3)
- Slc35b1 (solute carrier family 35, member B1)
- Slc35g3 (solute carrier family 35, member G3)

GO term: pyrimidine nucleotide-sugar transmembrane transporter activity
Enables the transfer of a pyrimidine nucleotide-sugar from one side of a membrane to the other. Pyrimidine nucleotide-sugars are pyrimidine nucleotides in glycosidic linkage with a monosaccharide or monosaccharide derivative.
Identifier: GO:0015165
Parent terms: is a nucleotide-sugar transmembrane transporter activity
Child terms with annotated genes: CMP-N-acetylneuraminate transmembrane transporter activity (1); UDP-galactose transmembrane transporter activity (3); UDP-glucose transmembrane transporter activity (2); UDP-glucuronate transmembrane transporter activity (2); UDP-N-acetylglucosamine transmembrane transporter activity (5); UDP-N-acetylgalactosamine transmembrane transporter activity (2); UDP-xylose transmembrane transporter activity (1)
